Set: cox7a2
Species: Homo sapiens
Database: Harmonizome dataset GeneRIF Biological Term Annotations
Description: cytochrome c oxidase subunit VIIa polypeptide 2 (liver). Cytochrome c oxidase, the terminal component of the mitochondrial respiratory chain, catalyzes the electron transfer from reduced cytochrome c to oxygen. This component is a heteromeric complex consisting of three catalytic subunits encoded by mitochondrial genes, and multiple structural subunits encoded by nuclear genes. The mitochondrially-encoded subunits function in electron transfer, while the nuclear-encoded subunits may function in the regulation and assembly of the complex. This nuclear gene encodes polypeptide 2 (liver isoform) of subunit VIIa, with this polypeptide being present in both muscle and non-muscle tissues. In addition to polypeptide 2, subunit VIIa includes polypeptide 1 (muscle isoform), which is present only in muscle tissues, and a related protein, which is present in all tissues. Alternative splicing results in multiple transcript variants. Related pseudogenes have been identified on chromosomes 4 and 14. [provided by RefSeq, Oct 2009] (NCBI Entrez Gene Database, 1347)
Set type: biological term
Association: gene-biological term associations from literature-supported statements describing functions of genes
Measurement: association by literature curation

Genes (3):
- COX7A2 (cytochrome c oxidase subunit 7A2)
- S100A10 (S100 calcium binding protein A10)
- TAGLN (transgelin)
